# Cerebellar astrocytoma childhood

Organism: Homo sapiens
Source: Enrichr library Rare Diseases AutoRIF ARCHS4 Predictions
Set type: genes associated with a disease
Resource: https://amp.pharm.mssm.edu/geneshot/

Genes (200):
ABCC1, ABCD1, ACOD1, ACP5, ACSL1, ACTR2, ACTR3, ADORA2A, ADPRH, AMPD3, ARAP1, ARHGAP31, ARHGEF11, ARHGEF2, ATP13A3, B4GALT5, BCL3, C1QA, C1QC, C3AR1, CAPZB, CASP5, CCR1, CCR5, CCRL2,
CD163, CD274, CD40, CD68, CD86, CEBPB, CH507-9B2.1, CHMP4B, CHST11, CLCF1, CREG1, CSF1R, CTSB, CTSD, CTSH, CTSS, CTSZ, CXCL3, CYFIP1, DENND5A, DHX58, DRAM1, DSE, DUSP5, EHBP1L1,
EHD1, ELF4, ELL, EMILIN2, FCGRT, FOLR2, FOSL2, FTL, GAA, GBP2, GM2A, GNAI2, GNS, GPR84, GRAMD1A, GRINA, GRN, HCK, HELZ2, HEXB, HLA-DRB1, ICAM1, IER3, IFI30, IFNGR2,
IGF2R, IL10, IL10RA, IL13RA1, IL1B, IL1RN, IL27, IRAK2, IRF5, ISY1-RAB43, LACTB, LAMP1, LAP3, LGALS9, LGMN, LHFPL2, LILRB2, LILRB4, LITAF, LRP1, LY96, LYN, MAN2B1, MAP2K3, MAPKAPK2,
METRNL, MGAT1, MMP14, MMP19, MMP9, MOB3C, MSC, MYH9, MYO1E, MYO9B, N4BP1, NCF2, NEK6, NFKB1, NFKB2, NFKBIE, NINJ1, NIPAL4, NPL, NUCB1, OASL, OGFR, OGFRL1, OSCAR, PDCD1LG2,
PFKFB3, PI4K2A, PI4K2B, PICALM, PIK3AP1, PIK3R5, PILRA, PIM3, PLAUR, PLEKHM2, PLEKHO1, PLEKHO2, PPIF, PPP1R18, PRKCD, PSAP, PTPN1, RAB35, RAB5C, RAB7B, RAPGEF1, RELB, RIPK1, RNF19B, SBNO2,
SDF4, SEC61A1, SEPTIN9, SERPINB8, SIGLEC1, SIGLEC9, SIRPA, SLAMF7, SLC15A3, SLC2A6, SNX9, SOCS3, SOD2, SPHK1, SPSB1, SQOR, SRC, STAB1, STX11, SZRD1, TAP1, TBC1D2B, TFE3, TGOLN2, TICAM1,
TLN1, TLR2, TLR4, TMBIM1, TMEM127, TNF, TNFAIP2, TNFRSF1B, TNFSF9, TNIP1, TNS3, TOM1, TPM4, TPP1, TRAF1, TRIM25, TRIP10, TYMP, UNC93B1, USP12, VASP, WDR1, ZC3H12A, ZDHHC5, ZNFX1
